# regulation of protein localization to nucleus

Organism: Gallus gallus
Source: Gene Ontology annotations
Aspect: biological process
Evidence codes: IEA electronic annotation

Any process that modulates the frequency, rate or extent of protein localization to nucleus.

Genes annotated directly (2):
- ATP13A2 (ATPase 13A2): involved in, IEA
- SHH (sonic hedgehog): involved in, IEA

Further genes annotated to more specific terms (66):
CD36, UFM1, PIK3R1, CREBBP, YWHAB, TFRC, FERMT1, CDH1, BAG3, C6orf106, ECT2, RAN, DTX3L, IPO5, RBM22, CDK5RAP3, TYK2, TPR, JAK1, YWHAE, IPO7, LATS1, OTUD7B, ZIC1, GLUL,
ZC3H12A, MFHAS1, PINX1, LATS2, HYAL2, LARP7, SIN3A, ZPR1, PTPN22, TRIM28, MDFIC, MARK3, SESN2, WWTR1, YAP1, UBR5, NGFR, CHP1, HCLS1, YWHAZ, MTOR, TESK1, RAB23, HDAC3, TARDBP,
PARK7, PARP9, TGFB2, NVL, JUP, TCF7L2, PIK3R2, PRKD1, MCRS1, EP300, TERT, CARD10, NMD3, FERMT2, CTNNA1, POLR1A

Identifier: GO:1900180
Synonyms: regulation of protein localisation to nucleus; regulation of protein localization in cell nucleus; regulation of protein localization in nucleus
Parent terms: is a regulation of protein localization
Regulates: regulates protein localization to nucleus
Child terms with annotated genes: regulation of protein import into nucleus (30); negative regulation of protein localization to nucleus (19); positive regulation of protein localization to nucleus (45); regulation of protein localization to nucleolus (7); regulation of protein localization to Cajal body (1)
